Organism: Rattus norvegicus
Source: Rat Genome Database disease ontology annotations
Evidence codes: ISO sequence orthology

Genes annotated directly (1):
- Fut4-ps1: ISO from OMIM; ISO from ClinVar PMID:25741868

Disease: FUCOSYLTRANSFERASE 6 DEFICIENCY
Identifier: DOID:9003153
Synonyms: FUT6-RELATED CONDITION
Parent terms: is a inherited metabolic disorder
